Transcription factor: ZNF625 (zinc finger protein 625)
Species: Homo sapiens
Database: ChEA3 tissue library, breast
Content: genes co-expressed with the factor in samples of this tissue

Co-expressed genes (300):
CTC-359D24.3 ZNF718 MTRNR2L11 BEST3 MTRNR2L12 H2BC9 ZNF28 ALG1L2 CIMAP1A H2BC6 H2BC7 NEK4 ZNF93 ZNF681 H2BC15 ZNF799 LIN54 ALG10B ZNF250 RABGAP1L TUBA8 TET2 MPHOSPH9 H2AC8 ZNF736
ZNF253 H2BC4 FANCD2 EEF1A1P27 SYT16 ZNF724 ARID2 ZNF876P CTD-2245F17.3 ZNF778 SETMAR ZNF100 ZNF525 MTRNR2L1 H4C16 ZNF730 VCPIP1 ZNF623 ZFP30 H2AC17 OPRD1 ZNF726 FMO5 H2AC20 KSR2
RO60 ZNF252P LIPC ELF2 BRCA2 ZNF816 MCM9 ICAM4 SPNS3 RP5-1063M23.3 ACSBG1 ZNF260 LGMNP1 PPM1L CC2D2B PRDM6 AP003068.18 ARMC8 C12orf76 TSPAN32 ZNF470 C19orf67 TRAPPC3L WHAMMP2 KANSL1L
PKD1L3 ZNF619 DNAH2 ZNF451 AMN1 DDX11L16 PCDHGA1 ZBTB37 AC090958.5 KICS2 MED12L ZNF439 H3C10 RBBP4P2 TXNP6 ZNF429 TSEN2 ZNF763 ZNF367 USP37 CA5AP1 NQO2 ADGB ZNF461 POC1B
H4C8 WHAMMP3 GCSAML RP11-413E6.11 SCLT1 MFSD2B RP11-1036E20.7 DDX11L5 TMEM236 AFG1L ZNF43 SENP8 PUS7L CRBN AC097374.2 GDAP2 ANKRD28 TMCC2 STX17 ZNF114 DNAH12 ZBED6 ZYG11A SHPK H2BC21
VEPH1 QTMAN RP11-255H23.2 AFG2A DZIP3 OR2V2 RP11-15E18.5 PLA2G4C CCDC7 H2BC10 MYH6 CTA-714B7.4 LINC00680 ZNF440 BET1 MTRNR2L10 RP11-578C11.2 ZNF714 MBD5 FIRRM EFCAB13 TLR5 LL22NC03-23C6.12 BP-2171C21.2 BEND2
RSPH14 H4C10P TMEM91 TEX9 AC016907.2 RPL13P4 BNIP3P24 BARD1 ZNF772 PYGM SNRPEP7 SMIM5 USF3 IQCH ZNF850 ENPP7P10 CEP44 GAPDHP51 INSL6 SEC14L5 CTD-2311M21.2 ZNF329 MLH3 ZNF701 ARMH4
DPY19L2P1 SBNO1 DRC7 DDX18P1 TMC3 RP1-34B20.21 PTGES3L MTRNR2L13 CD160 ZNF529 RP5-1049G16.4 H4C14 ERLN SENP1 MGA LRRC28 CCDC171 PHTF1 BIN2P1 LOXHD1 TMEM67 OR2B2 ATAD2B RAB37 GFI1B
STK4 AKIP1 CCDC83 ZFP28 MTCYBP20 THUMPD1P1 H3C7 POLQ AF013593.1 KCTD18 GLYATL1P1 SIX4 SAMD14 SEMA4D LINC00674 PWWP2A SUPT4H1P1 ALMS1 ARMC3 OR52K1 MARK2P4 TRBV7-5 NCBP2L ZNF441 RP11-368N21.1
FRYL EIF4E TTC5 TRBV5-4 ZNF347 RP13-512J5.1 LIN7C ZNF765 SECISBP2 PPM1A SSBP2 RP11-3K24.3 ERV3-1 RGS6 DCLRE1A BLOC1S5 H2BC13 NAPG C2orf68 NEB FAM181B BEAN1 PABPC1P11 ZNF682 SUSD1
CGRRF1 ZNF433 TLK1 ZNF808 ZNF254 INIP TPM3P9 CABYR OR56B3P TOGARAM1 KIF28P RP11-17M15.2 THAP6 DMAC2L BMPR1A NPPA RPSAP25 SPTB ST8SIA6 KLRA1P HCN1 RPH3A RARRES2P1 POMK TXNL4B
CCT6A3P ZNF233 PINLYP CALN1 ABCC4 SMAD2 VMA21 H2BC18 KIF2A ZNF491 ZNF483 RP11-142C4.5 ELOVL7 ESYT3 SMIM8 TAL1 UTS2B SCN11A PPBPP2 RP3-370M22.8 H2AC6 TPH2 RP11-342M3.2 C3orf38 ZNF563
